abnormal mitral valve morphology
Mus musculus, Mouse Genome Informatics, Mammalian Phenotype annotations of single-gene genotypes

any structural anomaly of the valve that is located between the left atrium and the left ventricle of the heart, and contains two cusps, the anterior cusp and the posterior cusp, attached to the outer fibrous ring (annulus)

Identifier: MP:0000286
Synonyms: abnormal bicuspid valve morphology; abnormal left atrioventricular valve morphology; abnormal left AV valve morphology; abnormal mitral valvar morphology
Parent terms: is a abnormal atrioventricular valve morphology
Child terms with annotated genes: mitral valve atresia (1); mitral valve prolapse (4); calcified mitral valve (1); mitral valve stenosis (4); abnormal mitral valve annulus morphology (3); abnormal mitral valve cusp morphology (15); enlarged mitral valve (4); thick mitral valve (15); small mitral valve (4); abnormal mitral valve development (1)

Genes whose perturbation gives this phenotype (22):
- Adam19 (ADAM metallopeptidase domain 19): Adam19<tm1Asf>/Adam19<tm1Asf> PMID:14975714
- b2b1432Clo: b2b1432Clo/b2b1432Clo PMID:28530678
- b2b3077.2Clo: b2b3077.2Clo/b2b3077.2Clo
- b2b3077Clo: b2b3077Clo/b2b3077Clo
- b2b999Clo: b2b999Clo/b2b999Clo
- Ccn1 (cellular communication network factor 1): Ccn1<tm1Lfl>/Ccn1<+> PMID:17023674
- Cybb (cytochrome b-245, beta polypeptide): Cybb<tm1Din>/? PMID:32655758
- Dchs1 (dachsous cadherin related 1): Dchs1<tm1.2Irv>/Dchs1<+> PMID:26258302; Dchs1<tm1.2Irv>/Dchs1<tm1.2Irv> PMID:26258302
- Dnah11 (dynein, axonemal, heavy chain 11): Dnah11<b2b1279Clo>/Dnah11<b2b1279Clo>
- Dzip1 (DAZ interacting protein 1): Dzip1<em1Sasl>/Dzip1<+> PMID:31118289
- Hey2 (hairy/enhancer-of-split related with YRPW motif 2): Hey2<tm1Kkb>/Hey2<tm1Kkb> PMID:15297376; Hey2<tm1Mtc>/Hey2<tm1Mtc> PMID:16242143
- Idua (iduronidase, alpha-L): Idua<tm1Efn>/Idua<tm1Efn> PMID:15979918
- Kdm1a (lysine (K)-specific demethylase 1A): Kdm1a<tm1.1Tche>/Kdm1a<tm1.1Tche> PMID:23637775
- Megf8 (multiple EGF-like-domains 8): Megf8<tm1.1Ddg>/Megf8<tm1.1Ddg> PMID:24052814; Megf8<Gt(G037A09)Wrst>/Megf8<Gt(G037A09)Wrst> PMID:24052814
- Ntrk3 (neurotrophic tyrosine kinase, receptor, type 3): Ntrk3<tm1Par>/Ntrk3<tm1Par> PMID:9405689
- Pdlim7 (PDZ and LIM domain 7): Pdlim7<Gt(OST445990)Lex>/Pdlim7<Gt(OST445990)Lex> PMID:24278323
- Pierce1 (piercer of microtubule wall 1): Pierce1<Gt(OST3440)Lex>/Pierce1<Gt(OST3440)Lex> PMID:27305836
- Rxra (retinoid X receptor alpha): Rxra<tm1Rev>/Rxra<tm1Rev> PMID:8823298; Rxra<tm1Rev>/Rxra<+> PMID:8823298
- Sh3pxd2b (SH3 and PX domains 2B): Sh3pxd2b<Gt(GST_1527_E5)Lex>/Sh3pxd2b<Gt(GST_1527_E5)Lex> PMID:20137777
- Tll1 (tolloid-like): Tll1<tm1Dgr>/Tll1<tm1Dgr> PMID:10331975
- Tns1 (tensin 1): Tns1<tm1Efu>/Tns1<tm1Efu> PMID:26301497
- Xpnpep1 (X-prolyl aminopeptidase (aminopeptidase P) 1, soluble): Xpnpep1<tm1a(KOMP)Wtsi>/Xpnpep1<tm1a(KOMP)Wtsi>

Further genes annotated to more specific terms (25):
Foxm1, Galnt1, Ptpn11, Mrgprd, Kl, Nf1, b2b464Clo, b2b635Clo, Smad6, Hbegf, Nfatc1, Efnb2, Tnf, Dock1, Fbn1, Adam17, b2b1709Clo, B9d2, Arsb, Gja5, Flna, Ntf3, Cxcr4, Tgfb2, Efna1
